Organism: Rattus norvegicus
Source: Gene Ontology annotations
Aspect: cellular component
Evidence codes: IBA biological aspect of ancestor; IEA electronic annotation; ISO sequence orthology; ISS sequence or structural similarity

Genes annotated directly (8):
- Crnkl1 (crooked neck pre-mRNA splicing factor 1): part of, ISS; ISO
- Ctnnbl1 (catenin, beta like 1): part of, ISS; IBA; ISO
- Cwc15 (CWC15 spliceosome-associated protein): part of, IEA; ISS; ISO
- Hnrnpa1 (heterogeneous nuclear ribonucleoprotein A1): part of, ISS; ISO
- Hnrnpc (heterogeneous nuclear ribonucleoprotein C): part of, ISS; ISO
- Khdc4 (KH domain containing 4, pre-mRNA splicing factor): colocalizes with, IBA; IEA | part of, ISO
- Slu7 (spliceosome associated SLU7): part of, IBA; IEA; ISO; ISS PMID:15181151
- Tfip11 (tuftelin interacting protein 11): part of, ISS; IEA; ISO

Genes annotated directly: part of, IEA (10):
LOC120098617, Linc00176, LOC120100604, Zmat2, Api5, LOC108350623, Prpf18, ENSRNOG00000063412, Snrpd3l1, Gemin2

Genes annotated directly: part of, IEA; ISO (57):
- Aqr
- Bcas2 (BCAS2, pre-mRNA processing factor)
- Cdc40 (cell division cycle 40)
- Cirsr (corepressor of RBPJ and splicing regulator)
- Cwf19l2 (CWF19 like cell cycle control factor 2)
- Ddx23 (DEAD-box helicase 23)
- Dhx16 (DEAH-box helicase 16)
- Dhx8 (DEAH-box helicase 8)
- Eftud2 (elongation factor Tu GTP binding domain containing 2)
- Eif4a3 (eukaryotic translation initiation factor 4A3)
- Lsm2 (LSM2 homolog, U6 small nuclear RNA and mRNA degradation associated)
- Lsm3 (LSM3 homolog, U6 small nuclear RNA and mRNA degradation associated)
- Lsm4 (LSM4 homolog, U6 small nuclear RNA and mRNA degradation associated)
- Lsm7 (LSM7 homolog, U6 small nuclear RNA and mRNA degradation associated)
- Ppil4 (peptidylprolyl isomerase like 4)
- Ppwd1 (peptidylprolyl isomerase domain and WD repeat containing 1)
- Prkrip1 (PRKR interacting protein 1)
- Prpf3 (pre-mRNA processing factor 3)
- Prpf31 (pre-mRNA processing factor 31)
- Prpf4 (pre-mRNA splicing tri-snRNP complex factor PRPF4)
- Prpf8 (pre-mRNA processing factor 8)
- Ptbp2 (polypyrimidine tract binding protein 2)
- Rbm22 (RNA binding motif protein 22)
- Rbm42 (RNA binding motif protein 42)
- Rbm8a (RNA binding motif protein 8A)
- Sart1 (spliceosome associated factor 1, recruiter of U4/U6.U5 tri-snRNP)
- Scnm1 (sodium channel modifier 1)
- Sf1 (splicing factor 1)
- Sf3a1 (splicing factor 3A subunit 1)
- Sf3a2 (splicing factor 3A subunit 2)
- Sf3a3 (splicing factor 3a, subunit 3)
- Sf3b1 (splicing factor 3b, subunit 1)
- Sf3b2 (splicing factor 3b, subunit 2)
- Sf3b3 (splicing factor 3b, subunit 3)
- Sf3b5 (splicing factor 3b, subunit 5)
- Sf3b6 (splicing factor 3B, subunit 6)
- Snrnp40 (small nuclear ribonucleoprotein U5 subunit 40)
- Snrnp70 (small nuclear ribonucleoprotein U1 subunit 70)
- Snrpa (small nuclear ribonucleoprotein polypeptide A)
- Snrpb (small nuclear ribonucleoprotein polypeptides B and B1)
- Snrpd3 (small nuclear ribonucleoprotein D3 polypeptide)
- Snrpe (small nuclear ribonucleoprotein polypeptide E)
- Snrpepl2 (small nuclear ribonucleoprotein polypeptide E like 2)
- Snrpf (small nuclear ribonucleoprotein polypeptide F)
- Snrpg (small nuclear ribonucleoprotein polypeptide G)
- Snrpgl1 (small nuclear ribonucleoprotein polypeptide G like 1)
- Snw1 (SNW domain containing 1)
- Srrm1 (serine and arginine repetitive matrix 1)
- Srsf2 (serine and arginine rich splicing factor 2)
- Syf2 (SYF2 pre-mRNA-splicing factor)
- U2af2 (U2 small nuclear RNA auxiliary factor 2)
- Usp39 (ubiquitin specific peptidase 39)
- Wbp4 (WW domain binding protein 4)
- Wdr70 (WD repeat domain 70)
- Xab2 (XPA binding protein 2)
- Zfp830 (zinc finger protein 830)
- Zmat5 (zinc finger, matrin type 5)

Genes annotated directly: part of, ISO (47):
Bclaf3 Bud13 Cactin Casc3 Cd2bp2 Cwc22 Cwc25 Cwc27 Ddx39b Ddx41 Frg1 Hnrnpa2b1 Hnrnpm Isy1 Kin Lsm5 Lsm8 Naa12 Nkap Pdcd7 Phf5a Plrg1 Ppie Ppil1 Ppil2
Prpf19 Prpf6 Psme3ip1 Rbmx2 Rheb Rnf113a1 Sf3b4 Snrnp25 Snrnp27 Snrnp35 Snrnp48 Snrpb2 Snrpc Snrpd1 Snrpd2 Snu13 Srrm2 Txnl4a Wac Wdr83 Yju2 Yju2l1

Genes annotated directly: part of, IBA (21):
- C3h9orf78 (similar to human chromosome 9 open reading frame 78)
- Cirbp (cold inducible RNA binding protein)
- Clns1a (chloride nucleotide-sensitive channel 1A)
- Ddx41l1 (DEAD-box helicase 41 like 1)
- Dhx32 (DEAH-box helicase 32 (putative))
- Dhx40 (DEAH-box helicase 40)
- Dnajc17 (DnaJ heat shock protein family (Hsp40) member C17)
- Dnajc17l1 (DnaJ heat shock protein family (Hsp40) member C17 like 1)
- Dqx1 (DEAQ box RNA-dependent ATPase 1)
- Fam32al1 (family with sequence similarity 32, member A like 1)
- Helb (DNA helicase B)
- Magohb (mago homolog B, exon junction complex subunit)
- Nucleolin (nucleolin multifunctional protein)
- Rbm3 (RNA binding motif protein 3)
- Rbmx (RNA binding motif protein, X-linked)
- Rbmxl1 (Rbmx like 1)
- Rbmxl1b (Rbmx like 1B)
- Rbmy1j (RNA binding motif protein, Y-linked, family 1, member J)
- Txnl4b (thioredoxin-like 4B)
- U2af1l4 (U2 small nuclear RNA auxiliary factor 1-like 4)
- Zrsr2 (zinc finger (CCCH type), RNA binding motif and serine/arginine rich 2)

Genes annotated directly: part of, IBA; ISO (6):
Tra2b Cdc5l Magoh Fam32a Snrpa1 U2af1

Genes annotated directly: part of, IBA; IEA; ISO (6):
Snrnp200, Bud31, Dhx15, Dhx38, Gpkow, Snip1

Shown not to apply (1):
- Prpf19 : part of, ISO

Further genes annotated to more specific terms (61):
- AABR07048397.1
- Adar (adenosine deaminase, RNA-specific)
- Alyref (Aly/REF export factor)
- Armc7 (armadillo repeat containing 7)
- Cenatac (centrosomal AT-AC splicing factor)
- Cript (CXXC repeat containing interactor of PDZ3 domain)
- Cwf19l1 (CWF19 like cell cycle control factor 1)
- Ddx42 (DEAD-box helicase 42)
- Ddx46 (DEAD-box helicase 46)
- Ddx5 (DEAD-box helicase 5)
- Dhx35 (DEAH-box helicase 35)
- ENSRNOG00000063783
- ENSRNOG00000069815
- Ess2 (ess-2 spliceosome associated protein)
- Gcfc2 (GC-rich sequence DNA-binding factor 2)
- Gpatch1 (G patch domain containing 1)
- Hnrnpa3 (heterogeneous nuclear ribonucleoprotein A3)
- Hnrnpf (heterogeneous nuclear ribonucleoprotein F)
- Hnrnph1 (heterogeneous nuclear ribonucleoprotein H1)
- Hnrnpk (heterogeneous nuclear ribonucleoprotein K)
- Hnrnpr (heterogeneous nuclear ribonucleoprotein R)
- Hnrnpu (heterogeneous nuclear ribonucleoprotein U)
- Htatsf1 (HIV-1 Tat specific factor 1)
- Ik (IK cytokine)
- LOC100910341 (U4/U6.U5 small nuclear ribonucleoprotein 27 kDa protein-like)
- LOC100911361 (heterogeneous nuclear ribonucleoprotein A3-like)
- LOC120096281 (heterogeneous nuclear ribonucleoprotein A3-like)
- LOC120099250 (U1 small nuclear ribonucleoprotein C-like)
- LOC134479414 (RING-type E3 ubiquitin-protein ligase PPIL2-like)
- LOC134479420 (RING-type E3 ubiquitin-protein ligase PPIL2-like)
- LOC134479427 (splicing factor YJU2-like)
- LOC134482366 (splicing factor YJU2-like)
- Luc7l1 (LUC7 pre-mRNA splicing factor like 1)
- Luc7l2 (LUC7 pre-mRNA splicing factor like 2)
- Mfap1a (microfibrillar-associated protein 1A)
- Mfap1al1 (microfibrillar-associated protein 1A like 1)
- Mtrex (Mtr4 exosome RNA helicase)
- Pabpc1 (poly(A) binding protein, cytoplasmic 1)
- Pnn (pinin, desmosome associated protein)
- Ppil3 (peptidylprolyl isomerase like 3)
- Prpf38a (pre-mRNA processing factor 38A)
- Prpf38b (pre-mRNA processing factor 38B)
- Prpf39 (pre-mRNA processing factor 39)
- Prpf4b (pre-mRNA processing factor 4B)
- Raly (RALY heterogeneous nuclear ribonucleoprotein)
- Rbm41 (RNA binding motif protein 41)
- Rbm44 (RNA binding motif protein 44)
- Rbm48 (RNA binding motif protein 48)
- Rnf113a2 (ring finger protein 113A2)
- Rnpc3 (RNA-binding region (RNP1, RRM) containing 3)
- Sde2 (spliceosome associated SDE2)
- Smu1
- Snrpn (small nuclear ribonucleoprotein polypeptide N)
- Snu13l1 (small nuclear ribonucleoprotein 13 like 1)
- Srsf1 (serine and arginine rich splicing factor 1)
- Syncrip (synaptotagmin binding, cytoplasmic RNA interacting protein)
- Upf1 (UPF1, RNA helicase and ATPase)
- Ybx1 (Y box binding protein 1)
- Yju2b (YJU2 splicing factor homolog B)
- Zcchc8 (zinc finger CCHC-type containing 8)
- Zcrb1 (zinc finger CCHC-type and RNA binding motif containing 1)

GO term: spliceosomal complex
Any of a series of ribonucleoprotein complexes that contain snRNA(s) and small nuclear ribonucleoproteins (snRNPs), and are formed sequentially during the spliceosomal splicing of one or more substrate RNAs, and which also contain the RNA substrate(s) from the initial target RNAs of splicing, the splicing intermediate RNA(s), to the final RNA products. During cis-splicing, the initial target RNA is a single, contiguous RNA transcript, whether mRNA, snoRNA, etc., and the released products are a spliced RNA and an excised intron, generally as a lariat structure. During trans-splicing, there are two initial substrate RNAs, the spliced leader RNA and a pre-mRNA.
Identifier: GO:0005681
Synonyms: spliceosome complex
Parent terms: is a nuclear protein-containing complex; is a ribonucleoprotein complex
Child terms with annotated genes: U2-type spliceosomal complex (116); U12-type spliceosomal complex (65); supraspliceosomal complex (4); prespliceosome (17); precatalytic spliceosome (79); catalytic step 1 spliceosome (72); catalytic step 2 spliceosome (118); post-mRNA release spliceosomal complex (38); post-spliceosomal complex (41)
